Myoclonus ataxia
Homo sapiens, Enrichr library Rare Diseases GeneRIF Gene Lists

Set type: genes associated with a disease
Resource: https://www.ncbi.nlm.nih.gov/gene/about-generif

Genes (32):
- AFG3L2 (AFG3 like matrix AAA peptidase subunit 2)
- ATM (ATM serine/threonine kinase)
- ATN1 (atrophin 1)
- ATXN8OS (ATXN8 opposite strand lncRNA)
- CA8 (carbonic anhydrase 8 (inactive))
- CLN6 (CLN6 transmembrane ER protein)
- DNAJC5 (DnaJ heat shock protein family (Hsp40) member C5)
- EPM2A (EPM2A glucan phosphatase, laforin)
- GFAP (glial fibrillary acidic protein)
- GOSR2 (golgi SNAP receptor complex member 2)
- KCNC1 (potassium voltage-gated channel subfamily C member 1)
- KCNQ2 (potassium voltage-gated channel subfamily Q member 2)
- KCTD7 (potassium channel tetramerization domain containing 7)
- L2HGDH (L-2-hydroxyglutarate dehydrogenase)
- LMNB2 (lamin B2)
- MECP2 (methyl-CpG binding protein 2)
- MT-ATP6 (mitochondrially encoded ATP synthase 6)
- MT-TK (mitochondrially encoded tRNA lysine)
- MT-TL1 (mitochondrially encoded tRNA leucine 1 (UUA/G))
- NEU1 (neuraminidase 1)
- NOL3 (nucleolar protein 3)
- NOVA1 (NOVA alternative splicing regulator 1)
- POLG (DNA polymerase gamma, catalytic subunit)
- PRICKLE1 (prickle planar cell polarity protein 1)
- PRKCG (protein kinase C gamma)
- PRNP (prion protein (Kanno blood group))
- PSEN1 (presenilin 1)
- SCARB2 (scavenger receptor class B member 2)
- SCN1A (sodium voltage-gated channel alpha subunit 1)
- SETX (senataxin)
- SLC2A1 (solute carrier family 2 member 1)
- SLC6A3 (solute carrier family 6 member 3)
